GO term: lipoate-protein ligase activity
Species: Escherichia coli K-12
Database: Gene Ontology annotations
Description: Catalysis of the lipoylation of a protein in two steps: ATP + (R)-lipoate + a [lipoyl-carrier protein]-L-lysine = a [lipoyl-carrier protein]-N6-(lipoyl)lysine + AMP + diphosphate (overall reaction): (1) ATP + (R)-lipoate = lipoyl-AMP + diphosphate; (2) lipoyl-AMP + a [lipoyl-carrier protein]-L-lysine = a [lipoyl-carrier protein]-N6-(lipoyl)lysine + AMP.
Identifier: GO:0016979
Parent terms: is a acid-ammonia (or amide) ligase activity; is a catalytic activity, acting on a protein
Aspect: molecular function
Evidence codes: IBA biological aspect of ancestor; IDA direct assay; IEA electronic annotation; IMP mutant phenotype

Genes annotated directly (1):
- lplA (lipoate--protein ligase A): enables, IDA PMID:16384580; IDA PMID:8206909; IMP PMID:8206909; IEA; 1 more
